Organism: Caenorhabditis elegans
Source: Alliance of Genome Resources curated wild-type expression

Genes expressed here (7):
- mab-20 (Semaphorin-2A): (Nematoda Life Stage, in situ reporter) PMID:10648234
- bro-1 (Core-binding factor subunit beta homolog bro-1): (Nematoda Life Stage, in situ reporter) PMID:17706957
- lin-32 (Protein lin-32): (Nematoda Life Stage, in situ reporter) PMID:11003845; (Nematoda Life Stage, in situ reporter) PMID:11076762; 1 more
- egl-5 (Homeobox protein egl-5): (Nematoda Life Stage, in situ reporter) PMID:12791273
- hlh-2 (Helix-loop-helix protein hlh-2): (Nematoda Life Stage, immunohistochemistry) PMID:11076762
- madd-2 (E3 ubiquitin-protein ligase TRIM9): (Nematoda Life Stage, in situ reporter) PMID:20627078
- rnt-1 (Runt-related transcription factor rnt-1): (Nematoda Life Stage, in situ reporter) PMID:16236764

Structure: R5
Precursor of cells that form male sensory ray 5.
Identifier: WBbt:0006936
Parent terms: is a ray precursor cell
